Relations of Homo sapiens SESN3 in MSigDB transcription factor motif sets, through Pathway Commons

SESN3 has its expression controlled by AR; ATF3; CDC5L; DDIT3; ETS2; FOXA1; FOXF2; FOXO1; FOXO4; GCM1; HNF1A; HNF4A; ITGAL; LEF1; MAZ; MECOM; MYB; NF1; NR3C1; PAX2; PAX5; PITX2; POU1F1; POU2F1; POU3F1.
SESN3 has its expression controlled by SP1; SPI1; TCF3; TLX2; ZHX2.